FOXQ1 (forkhead box Q1)
Homo sapiens, ChEA3 tissue library, breast

Content: genes co-expressed with the factor in samples of this tissue

Co-expressed genes (300):
ADORA2B, NOG, CDCA7L, UBASH3B, HMGA1, FOSL1, KISS1, HMSD, COL13A1, KRTAP2-3, NCEH1, FANCE, KRTAP20-4, CLDND1, PLAC8, EBNA1BP2, ANXA10, CDC42EP3, C9orf40, EXT1, AC009237.16, OR5K2, HMGB3P32, PPIL1, SMIM13,
FOXA2, E2F7, SLCO1B3, TOMM34, BTBD10, MUSK, CTNNAL1, NCAPG, CPOX, HPCAL1, CLIC1, F2RL1, CDC20, TAP2, TMEM156, DEK, PGBD1, STAMBPL1, TYMS, AC009237.17, AC009238.7, INPP1, CLIP4, ZNF804A, UCHL3,
GMNN, ALG1L5P, PHLDA1, GPN3, TMEM92, ANKRD1, KIFC3, NGF, SNAPC1, PFN1, CEP55, EEF1E1, SPANXD, HJURP, EIF6, CCNA2, FAM3C, S100A6, ARHGEF28, SLC36A4, CT83, RP11-529A4.4, ARHGEF18, DCUN1D5, RP11-84C10.1,
LAYN, SYDE1, IL11, MED30, CKAP2L, SRPK1, KIFC1, IGFBPL1, CAVIN3, RRAS2, PVR, REXO2, AC009238.8, AURKB, AXL, HOXD1, TARS1, KRABD1, RP11-114H23.3, CENPQ, MAD2L1, PTTG1, MTCH1, ACSL5, CORO1C,
EPHX4, CHST11, LDHA, NFE2L3, BUB1, BMAL2, SDHD, AJUBA, MAPK14, EPDR1, RGS7, HSD17B11, KIF2C, TCF19, RP1-186E20.1, CHAC2, MRPS10, COX7B2, CENPA, GPAT2, PSMA1, COMMD8, KHDRBS3, KLHL5, OSBPL3,
LRRC42, CCNJL, MAP7D3, ANXA1, RNF8, LRRC20, PLAUR, BYSL, TXN, KCTD14, MGAT2, SLC35F2, RP11-564P9.1, SPANXB1, UBE2E3, MAPRE1, FAT3, EIF5A2, TXNDC9, EIF2S2, NDC80, EPHA2, PAK1IP1, FRMD6, EID2,
PELO, NUF2, PHF19, LPXN, HYLS1, SDHAF3, CD44, PALM2AKAP2, PBDC1, CUTA, SAP30, CDC42EP2, ANXA3, UGT1A10, BAG2, CCDC82, ETV1, BTG3, FZD2, NUSAP1, ANKRD13C, HMGN4, PSMD2, FRMD5, GPN1,
GCNT2, TEX30, ETV4, FBXO8, TOR4A, KLHL4, STMN1, GLRX3, MET, DNMBP, COPB1, RBM7, PGM5P4, CAPG, GSTO1, CTD-2015B23.2, HBEGF, ARHGAP29, SAAL1, CCRL2, NOL7, NUDCD1, POPDC3, SELENOF, CDCA8,
PTS, SLC43A3, RPL38P4, UBLCP1, PFDN1, PPP1CC, BUB3, MARCHF4, BABAM1, TNFRSF21, NPAS2, RUMY3, SNRPC, IKBIP, SEPTIN10, SMURF2, MSN, OIP5, CALM2, UBE2C, CKS1B, EXOSC9, UBE2M, KNSTRN, FEZ2,
XAGE1A, ADRB2, ALKBH8, LDHB, RP11-420O16.2, APIP, BCL2L1, CCN1, SPDL1, DEPDC1, RAD51AP1, TIGD2, CASP4, CIP2A, ADAM8, JRKL, TMEM14C, ARHGAP42, DLGAP5, MRPL17, TBCC, SOAT1, SERTAD2, POC1A, LSM6,
PLRG1, WRNIP1, CEP57, MSANTD4, MSANTD3, RTN4, CLCN4, NKIRAS1, QSOX1, AC098826.5, IMPA1, GATA6, RAB28, BIRC2, DIAPH3, CYCSP6, EVA1A, PGAM1, CD59, AATF, MED31, METTL4, CAPN2, C4orf46, F3,
CENPU, HSP90B1, ARL6, HYI, TMEM69, PAGE5, MAGOH, SH3RF1, MRPL14, YRDC, ERCC6L, USB1, MALSU1, PLK4, CKLF, KIF18A, RP11-697E23.1, CTC-756D1.1, RP11-322E11.6, RP11-536P16.4, PCNX4, ABCB10P4, CDK1, CD55, FTSJ1
